Gene set: PAGETS DISEASE
Species: Homo sapiens
Database: Enrichr library GWAS Catalog 2025
Set type: genes mapped to variants associated with a trait
Resource: https://www.ebi.ac.uk/gwas

Genes (9):
SLC25A43, PRL, RIN3, NUP205, TNFRSF11A, DCSTAMP, PML, CSF1, OPTN
